cholesterol transport involved in cholesterol storage
Sus scrofa, Gene Ontology annotations

The directed movement of cholesterol into cells that is part of their accumulation and maintenance.

Identifier: GO:0010879
Parent terms: is a lipid transport involved in lipid storage; is a cholesterol transport; part of cholesterol storage
Aspect: biological process
Evidence codes: IBA biological aspect of ancestor; IEA electronic annotation

Genes annotated directly (1):
- STARD4 (StAR related lipid transfer domain containing 4): involved in, IBA; IEA
